Organism: Homo sapiens
Source: Harmonizome dataset GO Biological Process Annotations
Set type: biological process
Association: gene-biological process associations from curated gene annotations
Measurement: association by literature curation

Genes (15):
- GJA5 (gap junction protein alpha 5)
- AKAP9 (A-kinase anchoring protein 9)
- SCN1B (sodium voltage-gated channel beta subunit 1)
- KCNE2 (potassium voltage-gated channel subfamily E regulatory subunit 2)
- SCN5A (sodium voltage-gated channel alpha subunit 5)
- ANK2 (ankyrin 2)
- SCN4B (sodium voltage-gated channel beta subunit 4)
- SNTA1 (syntrophin alpha 1)
- KCNH2 (potassium voltage-gated channel subfamily H member 2)
- NOS1AP (nitric oxide synthase 1 adaptor protein)
- KCNE1 (potassium voltage-gated channel subfamily E regulatory subunit 1)
- KCNQ1 (potassium voltage-gated channel subfamily Q member 1)
- CAV3 (caveolin 3)
- GJA1 (gap junction protein alpha 1)
- KCNE5 (potassium voltage-gated channel subfamily E regulatory subunit 5)

Set: regulation of ventricular cardiac muscle cell membrane repolarization
Any process that modulates the establishment or extent of a membrane potential in the polarizing direction towards the resting potential in a ventricular cardiomyocyte. (Gene Ontology, GO_0060307)
Link: http://amigo.geneontology.org/amigo/term/GO:0060307
